Relations of Homo sapiens KRT19P3 in curated interaction databases, through Pathway Commons

KRT19P3 interacts with COPS7A (BioGRID) [PMID 31409899].